Organism: Homo sapiens
Source: DisGeNET, all sources
Class: Neoplastic Process

Score 0.3 or more (15):
ATM, ERBB3, ERCC2, FANCC, FGFR3, MTOR, HRAS, MDM4, NOTCH1, NOTCH2, RB1, TSC1, KDM6A, STAG2, TBL1XR1

Disease: Neoplasm of uncertain or unknown behavior of bladder
UMLS: C0496930
